Gene set: PBMC-L1-CD4+ T Cell
Species: Homo sapiens
Database: Enrichr library Azimuth 2023
Set type: marker genes of a cell type
Resource: https://azimuth.hubmapconsortium.org/

Genes (9):
CD3D, CD3G, CD4, LDHB, LTB, MAL, TMSB10, TPT1, TRAC
